# protoheme IX farnesyltransferase activity

Organism: Candidozyma auris
Source: Gene Ontology annotations
Aspect: molecular function
Evidence codes: IEA electronic annotation

Catalysis of the reaction: protoheme IX + (2E,6E)-farnesyl diphosphate + H2O = heme O + diphosphate.

Genes annotated directly (2):
- B9J08_004706: enables, IEA
- CJI97_004745: enables, IEA

Identifier: GO:0008495
Synonyms: haem O synthase activity; heme A:farnesyltransferase activity; heme O synthase activity; protohaem IX farnesyltransferase activity
Parent terms: is a prenyltransferase activity
